Gene list: EP400
Species: Homo sapiens
Database: Enrichr library Enrichr Submissions TF-Gene Coocurrence
Set type: genes that most often occur with a transcription factor in gene lists submitted by users
Resource: http://amp.pharm.mssm.edu/Enrichr

Genes (299):
ABL1, ABR, ACIN1, ACTB, ADNP, AFF4, AGO2, AHCTF1, AHDC1, AHNAK, AKAP13, AKAP9, ANK2, ANK3, ANKRD11, ANKRD17, APC, APP, ARID1A, ARID1B, ASH1L, ATF7IP, ATM, ATP1A1, ATP2A2,
ATRX, ATXN2, ATXN2L, AURKB, BAZ1B, BAZ2A, BCLAF1, BCOR, BIRC6, BOD1L1, BPTF, BRD2, BRD4, BRWD1, CABIN1, CAD, CBL, CD44, CDC42BPB, CDK12, CELSR1, CEP350, CHD1, CHD2, CHD3,
CHD4, CHD6, CHD7, CHD8, CHD9, CIC, CKAP5, CLASP1, CNOT1, CREBBP, CTDSP2, CTNNB1, CUL3, CUX1, DDR2, DDX17, DHX15, DHX9, DICER1, DIDO1, DNMT1, DNMT3A, DOT1L, DST, DYNC1H1,
EEF2, EGR1, EHMT1, EIF4G1, EIF4G3, EP300, EPRS1, ERBIN, FANCA, FASN, FAT1, FLNA, FLNB, FN1, FNBP4, FOXK1, FOXO3, FOXP1, FRYL, FUS, GATAD2B, GCN1, GIGYF2, GNAS, GPATCH8,
GPI, GSE1, GSK3B, GTF2I, GTF3C1, HCFC1, HDAC4, HECTD1, HELZ, HERC1, HERC2, HHAT, HIPK2, HNRNPA2B1, HNRNPD, HNRNPH1, HNRNPU, HNRNPUL1, HOOK1, HOOK2, HSP90AB1, HSPA8, HTT, HUWE1, IGF1R,
IGF2R, ILF3, INTS1, IRS2, JMJD1C, JUN, KAT6A, KAT6B, KDM2A, KDM5B, KDM6B, KHSRP, KIF1B, KMT2A, KMT2B, KMT2C, KMT2D, KMT2E, KPNB1, LARP1, LPP, LRIG1, LRP1, MACF1, MAP4K4,
MAPK1, MATR3, MDC1, MDN1, MED12, MED13, MED13L, MGA, MKI67, MPRIP, MRTFA, MRTFB, MTOR, MYC, MYCBP2, MYH10, MYH9, MYO10, MYO9B, NAV1, NAV2, NCKAP1, NCOA2, NCOA3, NCOA6,
NCOR1, NCOR2, NEDD4L, NF1, NFAT5, NFIA, NFIB, NFIC, NIPBL, NKTR, NOTCH1, NOTCH2, NSD1, NSD2, NUCLEOLIN, NUMA1, NUP214, NUP98, PABPC1, PBRM1, PCBP2, PCM1, PCNT, PDE4DIP, PDPK1,
PDS5B, PHF2, PHIP, PIK3R1, PITRM1, PKD1, PKM, PKN1, PLEC, POGZ, POLR1B, POLR1G, POLR2A, PRDM2, PRKCA, PRKCSH, PRKDC, PRPF8, PRRC2A, PRRC2B, PRRC2C, PTBP1, PTEN, PUM1, PXDN,
RAI1, RANBP2, RB1, RBM25, RBM39, RERE, RFX7, RIF1, RNF213, RPRD2, RPTOR, RRBP1, RREB1, SEC16A, SETD2, SETD5, SF1, SF3B1, SFPQ, SH3PXD2A, SIN3A, SMAD3, SMARCA2, SMARCA4, SMARCC1,
SMARCC2, SMC3, SMG1, SNRNP200, SON, SPAG9, SPEN, SPTAN1, SPTBN1, SRCAP, SRRM1, SRRM2, STAT3, SYNE1, SYNE2, TBL1XR1, TCF3, TCF4, TCF7L2, TCOF1, THRAP3, TMEM131, TMPO, TNRC18, TNRC6A,
TNRC6B, TOP1, TOP2A, TPR, TRAF3, TRIM28, TRIO, TRIP12, TRRAP, UBAP2L, UBR4, UBR5, USP34, UTRN, VPS13B, VPS13D, WDFY3, WNK1, YLPM1, ZFHX3, ZMIZ1, ZMYND8, ZNF292, ZZEF1
